carbohydrate kinase activity
Homo sapiens, Harmonizome dataset GO Molecular Function Annotations 2015

Catalysis of the transfer of a phosphate group, usually from ATP, to a carbohydrate substrate molecule. (Gene Ontology, GO_0019200)

Link: http://amigo.geneontology.org/amigo/term/GO:0019200
Set type: molecular function

Genes (20):
GCK NAGK GNE PFKM RBKS PFKFB2 PFKFB4 GALK2 HK3 PFKL PFKFB1 XYLB PFKFB3 GALK1 KHK HK2 POMK HKDC1 PFKP HK1
